Organism: Escherichia coli K-12 MG1655
Source: iModulonDB, dataset modulome
Method: independent component analysis of an RNA expression compendium
Expression variance explained: 0.24%

Member genes:
- degP (b0161): periplasmic serine endoprotease DegP [Post-translational modification, protein turnover,and chaperones]
- yagU (b0287): inner membrane protein that contributes to acid resistance [Function unknown]
- maa (b0459): maltose O-acetyltransferase [Function unknown]
- hha (b0460): hemolysin expression modulating protein [Transcription]
- tomB (b0461): protein that modulates Hha toxicity [Replication, recombination and repair]
- copA (b0484): Cu(+) exporting P-type ATPase [Inorganic ion transport and metabolism]
- ybbA (b0495): putative ABC transporter ATP-binding protein YbbA [Inorganic ion transport and metabolism]
- ybbP (b0496): putative ABC transporter membrane subunit YbbP [Secondary metabolites biosynthesis, transport, and catabolism]
- yliI (b0837): aldose sugar dehydrogenase YliI [Carbohydrate transport and metabolism]
- yccA (b0970): modulator of FtsH protease [Function unknown]
- efeO (b1018): ferrous iron transport system protein EfeO [Inorganic ion transport and metabolism]
- efeB (b1019): heme-containing peroxidase/deferrochelatase [Inorganic ion transport and metabolism]
- yceO (b1058): DUF2770 domain-containing protein YceO
- ldtC (b1113): L,D-transpeptidase YcfS [Cell wall/membrane/envelope biogenesis]
- chaA (b1216): Na(+)/K(+):H(+) antiporter ChaA [Inorganic ion transport and metabolism]
- yncJ (b1436): protein YncJ [Function unknown]
- dgcZ (b1535): diguanylate cyclase DgcZ [Signal transduction mechanisms]
- cspI (b1552): Qin prophage; cold shock protein CspI [Transcription]
- ynfD (b1586): DUF1161 domain-containing protein YnfD [Function unknown]
- mdtI (b1599): multidrug/spermidine efflux pump membrane subunit MdtI [Inorganic ion transport and metabolism]
- mdtJ (b1600): multidrug/spermidine efflux pump membrane subunit MdtJ [Inorganic ion transport and metabolism]
- tqsA (b1601): autoinducer 2 exporter [Signal transduction mechanisms]
- spy (b1743): ATP-independent periplasmic chaperone [Cell motility]
- cdgI (b1785): putative c-di-GMP binding protein CdgI [Signal transduction mechanisms]
- sdaA (b1814): L-serine deaminase I [Amino acid transport and metabolism]
- yoaE (b1816): putative inner membrane protein [Inorganic ion transport and metabolism]
- htpX (b1829): zinc dependent endoprotease [Post-translational modification, protein turnover,and chaperones]
- yobB (b1843): putative carbon-nitrogen hydrolase family protein YobB [Function unknown]
- yebE (b1846): conserved inner membrane protein YebE [Function unknown]
- ftnB (b1902): putative ferritin-like protein [Inorganic ion transport and metabolism]
- yfgG (b2504): protein YfgG [Function unknown]
- raiA (b2597): stationary phase translation inhibitor and ribosome stability factor [Translation, ribosomal structure and biogenesis]
- yqaE (b2666): Pmp3 family protein [Function unknown]
- ygiB (b3037): DUF1190 domain-containing protein YgiB [Function unknown]
- ygiC (b3038): putative enzyme with ATPase activity [Amino acid transport and metabolism]
- alx (b3088): putative membrane-bound redox modulator Alx [Inorganic ion transport and metabolism]
- yqjA (b3095): DedA family protein YqjA [Function unknown]
- mzrA (b3096): modulator protein MzrA [Function unknown]
- yhdU (b3263): DUF2556 domain-containing protein YhdU [Function unknown]
- ppiA (b3363): peptidyl-prolyl cis-trans isomerase A [Post-translational modification, protein turnover,and chaperones]
- srkA (b3859): stress response kinase A [Nucleotide transport and metabolism]
- dsbA (b3860): thiol:disulfide oxidoreductase DsbA [Post-translational modification, protein turnover,and chaperones]
- cpxR (b3912): DNA-binding transcriptional dual regulator CpxR [Transcription]
- miaA (b4171): tRNA dimethylallyltransferase [Translation, ribosomal structure and biogenesis]
- yjfN (b4188): protease activator [Function unknown]
- cpxP (b4484): periplasmic protein CpxP [Cell motility]
- efeU (b4490): inactive ferrous iron permease EfeU, N-terminal fragment
- yoaL (b4751): protein YoaL

iModulon: CpxR iModulon
Regulator: CpxR
Function: Inner membrane damage sensing and repair via protein folding/degradation, chemotaxis, drug efflux, DNA repair, motility
Category: Envelope Stress
Overlap with the known regulon: precision 38%, recall 37%
